Organism: Rattus norvegicus
Source: Alliance of Genome Resources disease annotations
Evidence codes: IEA electronic annotation

Associated genes (1):
- Gnao1 (G protein subunit alpha o1): implicated via orthology, IEA based on GNAO1 (Hsa), Gnao1 (Mmu), Gαo (Dme), goa-1 (Cel)

Disease: developmental and epileptic encephalopathy 17
A developmental and epileptic encephalopathy characterized by onset in the first weeks or months of life of intractable seizures and very poor psychomotor development that has material basis in heterozygous mutation in the GNAO1 gene on chromosome 16q13.
Identifier: DOID:0080450
Synonyms: DEE17; early infantile epileptic encephalopathy 17; EIEE17
Parent terms: is a early infantile epileptic encephalopathy; is a autosomal dominant disease; is a developmental and epileptic encephalopathy
